Organism: Homo sapiens
Source: Enrichr library PFOCR Pathways 2023
Set type: genes read from a pathway figure of a published paper
Resource: https://pfocr.wikipathways.org/

Genes (10):
- IRS1 (insulin receptor substrate 1)
- ECHS1 (enoyl-CoA hydratase, short chain 1)
- RICTOR (RPTOR independent companion of MTOR complex 2)
- SH3BP4 (SH3 domain binding protein 4)
- MTOR (mechanistic target of rapamycin kinase)
- RHEB (Ras homolog, mTORC1 binding)
- PLP2 (proteolipid protein 2)
- PTEN (phosphatase and tensin homolog)
- PDK1 (pyruvate dehydrogenase kinase 1)
- EIF4E (eukaryotic translation initiation factor 4E)

Gene set: PMC7830632 F2
Study: PMC7830632
